# cellular response to lead ion

Organism: Homo sapiens
Source: Gene Ontology annotations
Aspect: biological process
Evidence codes: IEA electronic annotation

Any process that results in a change in state or activity of a cell (in terms of movement, secretion, enzyme production, gene expression, etc.) as a result of a lead ion stimulus.

Genes annotated directly (3):
- UCP2 (uncoupling protein 2): involved in, IEA
- CLDN1 (claudin 1): involved in, IEA
- ALAD (aminolevulinate dehydratase): involved in, IEA

Identifier: GO:0071284
Parent terms: is a response to lead ion; is a cellular response to metal ion
